Organism: Homo sapiens
Source: miEAA, miRPathDB GO Cellular component mature

microRNAs (70):
hsa-miR-1-3p hsa-miR-100-5p hsa-miR-101-3p hsa-miR-10a-5p hsa-miR-1180-3p hsa-miR-1229-3p hsa-miR-124-3p hsa-miR-1255a hsa-miR-1255b-5p hsa-miR-1296-5p hsa-miR-133a-3p hsa-miR-133b hsa-miR-142-3p hsa-miR-142-5p hsa-miR-145-5p hsa-miR-149-5p hsa-miR-155-5p hsa-miR-15b-5p hsa-miR-16-5p hsa-miR-17-3p hsa-miR-182-5p hsa-miR-186-5p hsa-miR-18a-3p hsa-miR-1914-3p hsa-miR-193b-3p
hsa-miR-199a-5p hsa-miR-200b-3p hsa-miR-200c-3p hsa-miR-204-5p hsa-miR-206 hsa-miR-20a-5p hsa-miR-218-5p hsa-miR-221-3p hsa-miR-222-3p hsa-miR-23b-3p hsa-miR-30a-5p hsa-miR-30b-5p hsa-miR-30c-5p hsa-miR-30d-5p hsa-miR-31-5p hsa-miR-324-3p hsa-miR-328-3p hsa-miR-331-3p hsa-miR-34a-5p hsa-miR-34c-5p hsa-miR-3691-5p hsa-miR-3912-3p hsa-miR-3928-3p hsa-miR-423-3p hsa-miR-423-5p
hsa-miR-448 hsa-miR-451a hsa-miR-484 hsa-miR-489-5p hsa-miR-5194 hsa-miR-5590-3p hsa-miR-582-5p hsa-miR-6068 hsa-miR-615-3p hsa-miR-651-3p hsa-miR-652-3p hsa-miR-6738-5p hsa-miR-6782-5p hsa-miR-6789-3p hsa-miR-744-5p hsa-miR-877-3p hsa-miR-92a-3p hsa-miR-92b-3p hsa-miR-93-5p hsa-miR-96-5p

microRNA set: adherens junction
